Organism: Sus scrofa
Source: Gene Ontology annotations
Aspect: biological process
Evidence codes: IBA biological aspect of ancestor; IEA electronic annotation; ISS sequence or structural similarity

Genes annotated directly (6):
- DISC1 (DISC1 scaffold protein): involved in, IBA; IEA
- CCK (cholecystokinin): involved in, ISS PMID:15152034
- ASTN1 (astrotactin 1): involved in, IEA; IBA
- RELN (reelin): involved in, IEA; IBA
- PAFAH1B1 (platelet activating factor acetylhydrolase 1b regulatory subunit 1): involved in, IBA; IEA
- KIAA0319 (KIAA0319): involved in, IBA; IEA

Genes annotated directly: involved in, IBA (14):
- SDCCAG8 (SHH signaling and ciliogenesis regulator SDCCAG8)
- TRIM46 (tripartite motif containing 46)
- DAB1 (DAB adaptor protein 1)
- ABI2 (abl interactor 2)
- LOC110255205 (ABI gene family member 3-like)
- ABI1 (abl interactor 1)
- NAV1
- DCC (DCC netrin 1 receptor)
- ACAP3 (ArfGAP with coiled-coil, ankyrin repeat and PH domains 3)
- SH3RF1 (SH3 domain containing ring finger 1)
- P02554
- LOC100621521 (ABI gene family member 3)
- DCDC2 (doublecortin domain containing 2)
- NEO1 (neogenin 1)

Genes annotated directly: involved in, IEA (16):
NTRK2, NRP1, MDGA1, NOTCH3, CDK5R1, NDNF, GPM6A, ELP3, LRP12, NRP2, DCX, USP9X, A0A286ZWZ6, ASTN2, RAPGEF2, CEP85L

Further genes annotated to more specific terms (7):
LHX1 PLXNA1 PLXNA3 SEMA3E SOX1 VEGFA ZMIZ1

GO term: neuron migration
The characteristic movement of an immature neuron from germinal zones to specific positions where they will reside as they mature.
Identifier: GO:0001764
Synonyms: neuron chemotaxis; neuronal migration
Parent terms: is a cell migration; part of generation of neurons
Child terms with annotated genes: gonadotrophin-releasing hormone neuronal migration to the hypothalamus (6); motor neuron migration (3); radial glia-guided pyramidal neuron migration (1); interneuron migration (1)
